# NR2E3 (nuclear receptor subfamily 2 group E member 3)

Organism: Homo sapiens
Source: DoRothEA, low-confidence levels D and E
Confidence scale: A (highest, curated) to E (lowest, predicted from motifs or co-expression)

Confidence E, positive mode of regulation (809):
SGMS2 EIF3M NBAS ANGPTL4 ARHGAP11A CCDC102B CLVS2 CTBP1 OR56B1 PCDHGB7 DCAF15 KCNA3 SH3RF2 SCYL3 SLC27A1 TMEM200A C6orf118 JCAD MPG PSD3 PRDM5 OR11G2 EFS PLAA PPP2R2C
SSUH2 FXYD6 DDX19A DCTN6 SLC35B2 BCLAF3 RHO HEPH PDGFA TANC2 PRH1 DEFA3 DNAAF5 CEP76 ZKSCAN4 RPLP2 PLEKHG6 TMEM106A PCM1 NUP98 BCL2L2-PABPN1 FBXL17 PSMB3 EOMES SCARA5
RPS6KA1 SLC1A7 PPP2R2A SMG6 GRIP2 IAPP PANK4 ALAS2 LYPLA2 CFAP65 DDX11 CST5 FLT1 PLEKHA5 FABP2 C21orf140 SAMD11 ZNF548 ANAPC5 MARF1 PDGFRA DIRAS3 MTURN RIMS2 LYPD8
ZNF189 OR52N4 ZNF705EP PTPRZ1 MAGEB2 FASTKD2 PARVA ETFDH MROH1 H3C2 DHRS1 ARMH1 PAX6 NAGK SPON1 KRTAP23-1 HIC2 PRAM1 FAM149B1 ZNF280B SARAF BBOX1 NDE1 FXYD6-FXYD2 PTK2B
TNFRSF17 RBM26 TMTC4 SNAPC2 KLHL27 ANKS1A CNR2 CD52 ADTRP SRGAP2 TXNRD2 ANXA13 CDC42 USH1C MCCC1 WDR35 PCLO NUP62CL SLC15A5 KIF13B ADD3 MTMR6 UBL5 MYO15A MRPS35
NEDD9 LY6G6D BPTF FREM1 TPTE2 SULT1A3 OR51A2 CACNB2 PLEKHA7 CD59 TRAPPC14 CALM1 SH3BGRL3 ZNF84 LDLRAP1 TRIM38 USP12 SLC25A13 TP53TG3B OR2J2 MOBP PRDX2 PHEX RHOB LDB2
MYO3A ZNF705A RGS3 CCT6A FAM156A ITPR2 NDUFS7 GRHL3 FRMD4B CLDN19 CDK2AP1 CAPRIN2 OR5AU1 TMTC1 KRTAP5-2 TAS2R20 PRL FCGR3A SERPINB6 TOX4 NCBP3 TMSB4X BCAT2 RRP8 SLC7A8
BCL2L13 MAP3K2 AJUBA CDH20 LRP12 S100A11 PSORS1C1 MITF AQP4 INCA1 C2orf92 DCAF1 ADIPOR1 PIPOX TIMP4 E2F8 CRYM ADAMTS1 GLP2R FCHO1 SMTN C5orf22 PDC APBA3 MTMR9
FMC1-LUC7L2 NAPB MYH6 ZNF800 ARHGAP44 ESR1 ZBTB46 CACNB1 RERG DENND5A ZNF574 MDH1B OVCH1 GABRB3 BCL2L2 APOM KIZ KCNIP4 NT5C2 ADARB2 MYO1C SLC40A1 CCDC34 S100G TMEM129
CUL2 ALPL OR4F5 BCL2L1 ELOF1 INO80B MTCL1 NELFE CNOT10 TMEM218 CFTR TNS1 INSC MTHFR ID3 MTUS1 FAM135A GLIS3 CYP4F22 OR4D1 FRMD4A ZFP3 ZNF768 VWA3B WIZ
C6orf47 LRRN3 JDP2 C5orf34 KRTAP19-6 CFLAR PROSER2 KLRF2 FAM234B FSIP2 APBA2 TMED10 ADAM7 TRPV3 DNHD1 TGM6 CENPS C16orf90 CMTM7 CENPV CST2 RNF144A PPFIBP1 PLA2G5 OGG1
ANKFY1 PIGL GDF3 TINAG KRTAP22-1 ZNF121 KDM6A PELI3 MAP3K6 INSR H6PD PTPRF C1QA ARHGEF10 IL20RA ATRNL1 ERO1B GAL3ST1 NOSTRIN ZNF513 FREM2 C1QTNF7 NCOR1 PTGDR2 XRRA1
MOG PDE4C PLP1 NYNRIN NEK10 RNASE7 PHACTR1 PIK3R5 MYO18A PHF12 ZSWIM2 NRG1 ISCA2 FAM217A NUF2 OR12D3 CLEC19A NLRP6 RNH1 MAP1S ZNF219 SMIM13 PPP1R11 TTC21A NUBP1
KRTAP4-2 EPB41 TTN TMEM53 SMIM15 DNMBP TRIM66 FCGR3B RPP21 SPP2 FAM131C RAD51AP1 SMIM10L1 DNAAF11 MRFAP1L1 AMER2 ANKS1B RET YIPF4 AKAIN1 PPTC7 LGI3 TMEM201 SLC35B3 SYTL2
SEMG2 SULT2B1 CASP8 SACS POU6F2 ZNF486 HPCAL1 FH OR4X1 DDX39B PPFIA2 HOXA7 OR4F17 PAFAH1B1 RBBP7 KCNA1 DPH3 CSMD3 METTL9 ICAM1 RNF13 IL11RA SLC5A12 ZP2 CAVIN3
EIF3CL HDAC9 MPDU1 BCO1 ADORA2A MAP3K1 CECR2 VWA3A RGS6 ARHGAP4 RANBP1 CCDC179 CALHM6 PCDHA2 PRKAR2B NEU1 USP47 MED11 KRT38 NUDT19 DEFA1 UTP6 ANKRD29 YWHAH TEX26
MS4A6E SEC14L1 LY6G5B LRRN4 SUN5 WDFY3 DIP2C ACOXL NTAN1 ABCA2 ZCWPW1 NIPA1 AGR3 GGT6 ARHGEF16 CYP3A43 VEGFD HACD2 NWD1 H3C11 IFT140 PRRC2B RPS4Y2 CSE1L TMEM219
SRGAP1 BSDC1 KIF26B PCOTH KIF13A LYPD5 KRT80 TBX1 SCN2B LPCAT1 ATP13A2 AGAP5 APEX1 HNRNPM IER5L CLRN2 ADSS2 DLGAP2 KYNU CCDC85A DPPA4 OR51A7 OTUD1 FCAMR STS
BRD1 MYOF HSPA4L RIN2 RNF138 PPEF1 FMC1 ARHGAP45 CFAP61 SERINC2 BNC2 TRGC1 WNT5B AKAP8L ERGIC1 CENPS-CORT MYH8 LAPTM5 ATG5 ECHDC1 TJP1 CCR5 NIPAL3 RCAN2 HDAC1
NSD1 ZBTB38 TOP2B STPG1 OR4F4 CHODL RABGAP1L ZNF705G GTSF1 CYS1 CRADD CPEB2 CCDC89 OR2AG1 COX10 ZNF112 ARHGAP11B USP54 GAD1 ZIC5 ARHGAP19 BHLHA9 ZNF285 HIF1A AGO1
KCNMB3 VCP KIF22 MED28 HORMAD1 TBC1D26 FKBP8 ITGA2B CRYBG1 IFFO1 GAS7 KCTD1 TBC1D14 CRYZ ATN1 FAM13A CCDC7 PRND GUCD1 CEP192 MIS18A MORC1 CAV1 ERCC1 USP31
PRP4K CLIP4 RBM41 SYT16 GALNT5 DNASE1 ANGPTL7 OIT3 PHC2 SSTR4 EMB NADK KDM4C TAS2R30 CCDC32 DAB2 PDGFRB FGFR1 CNTLN NIT2 CACNB3 XPC PROM1 H2AC17 TBC1D5
KCNA4 HACD4 RPS6KA3 SYNJ1 ITFG2 FIP1L1 WRAP53 ZNF747 CNTROB TMEM52B RGS5 OR51M1 PLPPR1 APBB1 RNF128 DEPDC5 BAZ2B FOCAD NELFA GSS ZNF564 HOXB2 UIMC1 EIF5 SHOC2
LMBR1 AKR1C3 MID1 FOXA2 HFE FAAP20 PIWIL1 FDFT1 ZNF709 SMCHD1 ZNF133 ZNRF3 ELF2 CDK13 SNX17 MYH7 EBLN1 CST4 RBMY1F PAXIP1 ARHGAP6 MOSPD1 FGL1 SEC13 BLOC1S1
KIF6 CHCHD10 DNAAF9 UTS2B MRAS MYBPC2 CST1 PPARG GLRX2 CD69 ACAD8 HLA-A SETD5 MYLK4 ELP3 DECR1 FBXO2 RDH14 OSBPL5 CYFIP1 TACC1 SYNJ2 MICAL3 MPDZ NPVF
MALRD1 PLEKHG1 PKP4 TNRC6A LONRF3 MOB3A IFT38 FDXR GOLGA8H CD84 LFNG FERD3L ATP13A1 GHITM KLHL3 NPC1 TBC1D28 UQCC6 UBR3 COL4A4 GTF3C1 PTPN3 PHACTR4 DLC1 TSTD3P
OSGEP ARSD DMD IQUB AP4S1 VPS72 NGLY1 PINK1 RNF182 TUBA1B RLIG1 JAKMIP3 ZDHHC18 ZNF441 GPR37L1 ANGPTL3 SIRPA KRT5 EGFL6 PAK5 HOXA4 EVI5L CFAP107 STMN1 PUM1
IL17RE CCT5 OMD TRO RBM18 MYT1L RAB36 MRAP CCDC144A ZFP37 RNASEL TSLIG3A BTN3A2 SCOC PCP4 GREB1L TMEM97 TBC1D16 SIGLEC14 LARP1B GTPBP2 PRAMEF20 THOC5 DVL1 MED23
ETFRF1 RHBDF1 HECTD1 GPR33 TJP3 NAE1 FAM194C REEP4 FAM177A1 CCDC82 KLB MYH2 PATJ HNRNPCL3 PSMC1 SYNPO2 TMEM126A CNTRL ADPRH CCDC77 TMEM131L TEKTL1 PIGQ SYNRG PRR14
NDST3 BBIP1 KCNJ12 CEP70 NEK8 TP53I13 ZNF506 TMEM200C MTFP1 OR1F1 FABP6 CGB2 POLN BTK TP53TG3 LRRC47 ADGRB2 DPP8 PFAS SLC7A1 ADAMTS9 PIP4P1 ASPA TMIGD1 SINHCAF
NINJ2 CTAGE1 TNRC18 KRTAP21-3 HTATIP2 DNAJC6 PLCL2 OR10A6 MRPS28 CD28 MRPL34 FAT3 SIGLEC1 RPL19 PCDH11Y VAPA PCDH11X ALDOC GNPTG IRF4 PLCZ1 RBM44 TP53TG3D AGMO STX18
FOXO3 HRH4 TPRKB CTLA4 CAPS PHKA2 HTR1D ARHGAP17 GUCY1B1 SORBS2 ZKSCAN8 COP1 SRRD TRAF7 NUP155 ALDH1A1 CHRM5 CCDC159 MRTFB ACIN1 SEZ6L FSHB MRPL46 WDR37 MFAP3L
ALDH3B2 OR6S1 CSAD NYAP1 BIN3 OR51S1 AP4E1 GYG2 PACS1
